# GP1b-IX-V activation signalling

Organism: Rattus norvegicus
Source: Reactome, Enrichment Map gene sets
Note: members projected from human orthologs

Genes (9):
Flna, Gp1ba, Gp1bb, Gp5, Gp9, Pik3r1, Raf1, Src, Ywhaz

Identifier: R-RNO-430116.1
